# corticospinal

Organism: Homo sapiens
Source: Harmonizome dataset GeneRIF Biological Term Annotations
Set type: biological term
Association: gene-biological term associations from literature-supported statements describing functions of genes
Measurement: association by literature curation

Genes (14):
- NRG1 (neuregulin 1)
- PRKN (parkin RBR E3 ubiquitin protein ligase)
- ZFYVE27 (zinc finger FYVE-type containing 27)
- BDNF (brain derived neurotrophic factor)
- SPAST (spastin)
- REEP1 (receptor accessory protein 1)
- SOD1 (superoxide dismutase 1)
- NTF3 (neurotrophin 3)
- SRGAP1 (SLIT-ROBO Rho GTPase activating protein 1)
- BCL11B (BCL11 transcription factor B)
- VAPB (VAMP associated protein B and C)
- ROBO1 (roundabout guidance receptor 1)
- ATL1 (atlastin GTPase 1)
- RAD51 (RAD51 recombinase)
